Curated Gene Ontology annotations of one organism
Evidence codes: ISS sequence or structural similarity

host cell cytoplasm (cellular component, GO:0030430)
- Q81487 (Genome polyprotein): located in, ISS

host cell endoplasmic reticulum membrane (cellular component, GO:0044167)
- Q81487: located in, ISS

host cell lipid droplet (cellular component, GO:0044186)
- Q81487: located in, ISS

host cell mitochondrial membrane (cellular component, GO:0044191)
- Q81487: located in, ISS

host cell mitochondrion (cellular component, GO:0033650)
- Q81487: located in, ISS

host cell nucleus (cellular component, GO:0042025)
- Q81487: located in, ISS

host cell plasma membrane (cellular component, GO:0020002)
- Q81487: located in, ISS

ATP hydrolysis activity (molecular function, GO:0016887)
- Q81487: enables, ISS

ribonucleoside triphosphate phosphatase activity (molecular function, GO:0017111)
- Q81487: enables, ISS

Organism: Hepatitis C virus (isolate Tr Kj)
